Gene list: EGF
Species: Caenorhabditis elegans
Database: WormEnrichr library Pfam Domains 2019
Set type: genes whose proteins contain a domain or belong to a family

Genes (9):
apx-1 cdh-4 eat-20 glp-1 lag-2 lin-12 mua-3 mup-4 slt-1
